GO term: negative regulation of transmembrane receptor protein serine/threonine kinase signaling pathway
Species: Homo sapiens
Database: Gene Ontology annotations
Description: Any process that decreases the rate, frequency, or extent of the series of molecular signals generated as a consequence of a transmembrane receptor serine/threonine kinase binding to its physiological ligand.
Identifier: GO:0090101
Synonyms: negative regulation of transmembrane receptor protein serine/threonine kinase signalling pathway
Parent terms: is a negative regulation of signal transduction; is a regulation of transmembrane receptor protein serine/threonine kinase signaling pathway
Regulates: negatively regulates cell surface receptor protein serine/threonine kinase signaling pathway
Child terms with annotated genes: negative regulation of transforming growth factor beta receptor signaling pathway (119); negative regulation of BMP signaling pathway (60); negative regulation of activin receptor signaling pathway (18); negative regulation of SMAD protein signal transduction (41); negative regulation of anti-Mullerian hormone signaling pathway (1)
Aspect: biological process
Evidence codes: IDA direct assay; IEA electronic annotation

Genes annotated directly (4):
- FSTL3 (follistatin like 3): involved in, IDA PMID:17878677
- INTS9 (integrator complex subunit 9): involved in, IEA
- SKOR1 (SKI family transcriptional corepressor 1): involved in, IEA
- SKOR2 (SKI family transcriptional corepressor 2): involved in, IEA

Further genes annotated to more specific terms (178):
CRIM1, MIR29B1, HDAC2, MIR520C, MTMR4, PPM1A, GREM2, USP15, MIR26B, SPRED3, SUDS3, LEMD3, TMEM53, NBL1, ARID4A, SAP30L, CRKL, BRMS1, SORL1, SIN3A, MIR373, FBN1, RBBP4, CDH3, DKK3,
ASPN, LDLRAD4, WFIKKN2, SINHCAF, MIR98, MIRLET7F1, IGSF1, MIRLET7B, PBLD, FAM89B, SOSTDC1, SLC2A10, WNT1, CHRD, DKK1, DLX1, SNX6, MIR100, IL17RD, ERFE, ADAM17, SPRY1, MIR18A, DACT2, PMEPA1,
SMAD6, ZBTB7A, DAND5, MIR140, MIR424, MIR302C, GDF3, GDF15, PPARA, OGT, SMURF2, MIRLET7A1, SAP30, MIR490, UBE2D1, NKX2-1, MIR145, HDAC1, MIR93, MIR205, BMP2, VWC2, TGFBR3, MIR342, MIR125B1,
MIR15B, CAV1, TET1, HSPA1A, PEG10, MIR204, SPRY2, PPARG, MIR26A1, MIR142, HTRA4, PRDM16, MIR199A1, BCL9L, FST, MIR497, EMILIN1, SNX25, VASN, MIR19A, SAP130, SOST, ENG, MIR20A, CD109,
MIR195, MIR101-1, TRIM33, MIR214, ARID4B, LRRC32, SMURF1, CCN3, MIR27A, TNFAIP6, SKIL, CIDEA, UCMA, MIRLET7G, VEPH1, INHBA, GPR155, MIR130A, MIR498, EID2, SIRT1, RBBP7, RBPMS2, CILP, HTRA3,
FBN2, CHRDL2, CER1, SMAD7, MIR210, MIR323A, MIR17, MIR372, MIR146A, MIR106A, WFIKKN1, MIR302B, NOMO3, OVOL2, MIR23A, XBP1, UBE2D3, ZNF451, MIR199B, MIR19B1, PIN1, MIR361, MIR27B, HIPK2, PDPK1,
BAMBI, MIR483, STUB1, VWC2L, MIR376C, ADAMTSL2, NCLN, LRP2, MIR885, MIR9-1, NOTCH1, BRMS1L, SKI, SPRED1, GREM1, CHRDL1, STRAP, ACVR1, LRP1, SPART, MAGI2, SPRED2, MIR181A2, ING2, ING1,
NOG, FKBP1A, INHA
